polymorphic layer of rostral subiculum
Homo sapiens, Harmonizome dataset Allen Brain Atlas Prenatal Human Brain Tissue Gene Expression Profiles

Set type: tissue
Association: gene-tissue associations by differential expression of gene across tissues
Measurement: gene expression by microarray

High expression (1495):
HORMAD2, ZNF667, CPLX3, TDRD6, DIRAS2, LCOR, CABP7, ASPHD2, ULK3, FCRL3, HTR4, SLC51A, CFHR4, TYW2, TUSC3, PSME4, TBC1D8B, DNAJA3, LONRF1, GUF1, DPPA3P2, DNAJC7, LINC00667, RXFP1, SNAP25,
SLC25A52, MYPN, STAMBPL1, ATP1B1, ASIC2, PLAUR, PPP1R2B, RAPGEFL1, AKTIP, ATP2B4, CTXN3, LOC100130746, SCGB1D4, GABBR1, BRINP3, SEC24D, MAP2K1, PPCS, NCALD, PRPS1, LIN28B, B3GAT2, UBLCP1, NIM1K, MTRES1,
BASP1-AS1, ZSCAN4, FKBP9P1, KCNMB4, VRK1, NR6A1, PRKDC, FABP1, EAF2, WDR45B, BLCAP, FAM24B, LARGE1, B3GALNT1, PRUNE1, SH2B3, IMPG1, CLCN4, ARG2, STX11, BCL11B, PDCD5, POLE4, BLOC1S2, MSANTD4,
PDE2A, GPR173, EXOSC7, MSANTD3, FAM177A1, CLEC2A, VDR, CMTM1, TRHR, GALNT12, RPF2, MBLAC1, VWA2, CNTNAP4, RUBCN, PCAT4, LEP, SKIL, SLC25A17, NME1, BRD7, CNTD1, ARL14, CACYBP, COPS3,
C1orf74, HECW2, RAB3GAP1, XPNPEP3, ENOPH1, RABEPK, MRPL18, HENMT1, NEIL2, HERC2, KLHL20, FSCN1, WDR41, HGFAC, TMEM233, LAIR2, SERF1A, INSYN2A, KCNU1, SPOP, DIXDC1, OR7E91P, NECAP1, COQ6, TAF4,
ATOH7, PRKAG2, AMZ2, DPP4, TSPAN8, FAM110B, CPO, LAIR1, HLA-DRB3, MTUS1, AVEN, NGRN, HSP90B1, HNRNPUL2, KNCN, PPP1R13B, NDUFAF6, HSDL1, SLC18B1, CSRNP1, TIPRL, SYT14, TRADD, AQP9, CHPT1,
MGC45800, ZNF808, TEX2, BCAT1, UST, ATL2, ATP13A5, UBE2D2, SULF2, BTD, SPINK1, CMAS, FNDC8, CD2, SYCP3, LOC79160, COX7B2, VKORC1L1, BRD7P3, RETREG1, ABLIM3, FSCN2, TMEM178A, MC4R, PDE8B,
GTF3C1, RNF175, CRYBB2P1, TMEM181, PDHX, ZNF45, BCAS2, SUGP1, VDAC3, NDUFA9, CA7, PANK1, RNF32, FAM209B, ABHD6, CD1B, TYW1, CYP19A1, PSMA5, ASAH1, RAD17, MAOA, NDFIP1, NBEA, BDNF-AS,
SSBP1, SERF1B, POLR2B, SIRT6, UCK1, DHX32, KIAA1217, PSMD14, SLC25A32, HIKESHI, PLXNC1, MAGEH1, MAP3K8, SH3BGRL2, SYT1, H2AJ, NRSN1, GSDMB, SEC11C, TMEM117, SIRAL2, EML6, METTL18, NDP, GGPS1,
C1orf52, RGS14, GCH1, PGRMC1, PRKG2, SLC12A6, FA2H, FNDC9, TIMM22, DNAJC3-DT, PRICKLE1, COQ10B, ZDBF2, PSPC1, XBP1, HIGD1A, ANAPC4, AFG3L2, BLTP1, RAB2A, RAB26, GRAMD1C, JOSD1, FH, KCNK1,
UBQLNL, MAP4K3, SURF6, DCD, ACTR8, WDR31, SPIN1, PRR27, GLS2, NICN1, SELENOT, OR2T8, NUDT3, HLA-DOA, ST3GAL5, ATXN10, PSMD4, ALDH1A2, CDK8, MRFAP1, CASR, CGA, ZNF385D, DAZL, APLF,
LINC01558, SUCLA2, CYP4Z1, DDX42, MRAP2, ZC3H15, HSPA5, WASHC3, OSBPL3, ELAPOR2, COPS5, PPIP5K1, SV2B, AMZ2P1, LMO3, FAABTP, ITFG1, ATP5MC3, FBXO38, OXNAD1, KLHL13, TSC22D3, RTTN, ANKRD46, ABCC12,
OTC, PTGER3, CLTRN, PPP1R2, PPARGC1B, TTC13, ARRDC2, IARS1, SULF1, ADI1, AKR1D1, SUSD1, LRRC3, CCN3, CCN2, MDM4, IL18RAP, DIRAS3, SEPTIN8, MYH3, THOC3, KRT12, C12orf75, LOC646548, BPI,
TAF2, CDC42, CATSPERD, FAR2, APOB, TMEM50B, PSMD6, FAM3C, AIFM1, VBP1, ZNF717, GABARAPL1, TMEM14A, BIRC3, CERS4, TPSG1, BRK1, LYRM9, ADORA1, CDK17, PEX11G, AK7, KLK2, PCDHGB6, SLC25A30,
SLC35E3, RBM41, ELOVL7, FAM162A, MANF, WDR27, GON7, NXPH3, SLFN5, RTN4IP1, MCFD2, JAK2, ATP5F1B, GRK3, ADSS2, BAG5, ETFRF1, IDH3A, CCDC7, SPATA31C1, ACVR2A, ZSWIM7, ERLEC1, ZNF638, MAPK9,
SURF2, FER1L6-AS2, DHDH, ACYP1, LINC00900, CPEB1, FAM13C, RTL9, OSBPL10, DEFA3, SMG8, B3GNT9, HACD2, RAB23, RXYLT1, SLC25A14, GLRX2, TEX46, SBDS, SPATS1, RCHY1, COQ7, SLC27A6, OR7D2, TMEM139,
GPR83, MTX2, PTPRA, HPR, DACH2, ACOT4, TM2D2, PPP2R2B, FABP6, NUDC, MRPL34, TMEM205, FBXO40, ABR, FSD1L, ALDH5A1, STX18, ISCU, OR8U1, SERPINI1, PEDS1, NAA20, NUCB2, KLHL23, PSMC2,
NDUFA12, ASH1L-AS1, SARAF, MARCHF11, OPA1, DXO, ME2, FMR1NB, TTC1, GAPDHS, GLCE, DNAJB11, WWP2, MASP1, TIMM17A, GFOD1, RAB1A, SLC2A3, ATP6AP2, GEMIN2, RALB, MAGEF1, TRIM37, PNMA1, CDKN1A,
KRTAP10-11, UAP1, BTBD1, SCFD1, LINC03040, DUSP12, DAZ1, SPIN3, PRSS48, ATP2C1, FBXW2, LOC400750, SLC46A2, DNAJC2, RBM34, FAAH2, MMP1, ADAMTSL2, YEATS2, STAU1, MSH4, ANKFY1, CD5, MTOR, TMED6,
RAP2C, FBXO16, ZNF354B, ACOT2, PIGX, SH3BGR, STARD10, ADGRE2, SPCS1, CCDC90B, PSMC5, RPRML, LINC00473, STARD7, XIRP2, KRT23, CSMD1, LOC200726, EED, B3GALT6, GRHL2, ACTR6, LOC644563, CLRN3, TSPAN13,
LOC284441, MICAL2, KRT79, FBXL21P, SIRT5, PLCL2, GJA1, DMXL2, SUPT3H, SCUBE3, COL22A1, WDR1, NAA30, NF2, IARS2, ZNF333, FBXO36, KRT27, RPE, RMND5B, B4GALNT2, ATPAF1, NEK4, ANO5, UBE2V2,
DNHD1, AKAP11, CCDC87, RHEB, MOCS2, PLK2, OXCT1, SETD3, SATB1, NCCRP1, BGN, GUCY2D, GTF2E1, CLPB, KLHL5, PSMB5, C10orf55, FANCB, ZNF488, SPAG16, CEBPZ, LIPC, UBE2E1, HTRA4, ZNF542P,
GGCT, CAPN13, C6orf47, HSF2BP, FAM131C, TAX1BP1, DGKG, POLR3G, NDFIP2, PPA2, DDB2, TSR1, GLDN, CLVS2, PPIEL, KIF5C, IQUB, CYP26B1, PROS1, PCOLCE2, SCOC, ST6GAL1, DPY19L2, TAS2R19, SSMEM1,
TSPAN2, IL1B, IFTAP, TNFRSF21, CHRNA9, CARF, CES5A, TMPRSS6, PPFIA3, GDA, GSG1L, DDX20, VXN, TAF11, DLG1, PIN4, HOMER1, CADM4, CADPS, HPRT1, KLHDC4, STARD4, TDRD12, SERPINA1, TANGO6,
TRHDE, MFSD6, LOC171391, MAP2K4, CAPRIN2, TTC19, COPS6, CPZ, DKK3, ZNG1E, C10orf53, TM9SF3, BAG3, LYPLAL1, WSCD1, TRPM2, KCNB1, MNX1-AS1, CEMIP, NOD1, PDRG1, HCP5, MMP7, CLMN, ATP6V1B2,
CYP26A1, ZBTB11-AS1, USP45, ARMC2, ASB1, CFDP1, MET, CSNK1G1, TOMM70, AGBL4, DDX25, OR2D2, RAPGEF4, PYROXD1, SLC25A26, TSFM, EID3, SLC35F3, ATRX, PDXDC2P, SYP, KL, NAP1L3, OCSTAMP, GNAQ,
PRDM1, MCTS1, NIT2, SAMD15, KHDRBS3, CD55, RSPH10B, AKAP6, BEST1, DNAJA2, LOC646999, CRYM, LOC646127, LOC388242, LOC441204, AMDHD1, CHL1, PCCB, MAPKAPK5, FYRD1, PDZD8, HLA-DRB1, NPTX1, SLC12A5, C10orf88,
TRPC5OS, NDUFS2, ANKRD13C, FAM209A, OCIAD1, LOC220077, VSNL1, GALNT8, RRP12, DLD, FAM131A, COL24A1, SCG5, MARS2, ERC1, PTGS2, CCL8, CASP12, EXT2, HS3ST4, FABP3, GRM3, FAM174A, GTF3C6, GRID2,
FAM135A, GSKIP, SLC30A9, HCG4, NRF1, RELCH, MMGT1, NDUFB5, PCDH10, MAP3K21, GNE, PRKAR2A, YPEL2, KLHL41, SOCS5, EXOC6, NCR3, SULT1A1, CEP78, MAPK12, C11orf97, PITHD1, PITPNB, ZW10, TAOK3,
AVL9, RNF128, DCAF8, RASAL1, CTAGE1, SYCE3, ETF1, TMPRSS13, RPS6KC1, NAE1, MRPL40, GAGE12J, OCA2, ADAM22, CRISPLD2, SYNPO2, MIMS1, SPATA7, CX3CL1, KIF3A, WDR26, NFATC2IP, P4HA2, ADGRB3, FASTKD1,
WDFY1, TBC1D8, FAM181A, LOC400684, MAIP1, DRD5, TSPAN1, EGR4, SNAPC5, LRRC66, LOC644189, FGL1, SNRPA1, SLC51B, SERPINB3, L3MBTL1, STPG4, LOC100288315, HABP4, ABHD16B, ERO1B, SERPINI2, CEP68, RNF14, COLEC10,
USP35, CRYBG1, TEKT5, ANGPTL5, RGS7, POMGNT1, DYNC2LI1, TDRD3, ASRGL1, HOOK1, SYT13, SGTB, AMN1, LONRF2, GFM2, SLC39A4, SMG1P5, OLFM1, LOC100288929, CARNMT1, PCDHGB5, SYTL4, BHMT, CA13, TXNRD2,
POLR3K, RAPGEF1, SLC26A11, KCNJ1, VSX2, ZMPSTE24, MAPKAPK2, GBP2, PRINS, GPR37, PNPLA4, ATP6V0A4, NLRP12, RALGPS2, ARL1, SUDS3, COQ2, IFT52, GAGE6, MARCHF8, RALA, LOC728024, TBC1D22A-AS1, UBP1, HSBP1L1,
SSB, DNAH12, NDUFV2, CFAP221, CLPSL1, GZMH, PSMD10, MGAT2, SDR16C5, HACD1, HDHD2, LINC03122, MORF4, SPRR3, PDYN, MTLN, CCT5, LOC728485, TLE4, SLC25A20, CAMK1, C5orf22, A4GALT, CACNA1F, NR2F2-AS1,
ZNF23, MAGEC3, SNX27, PCP4, RIPK2, PGAP4, CBFB, ISCA1, ACSL4, CBX5, KRT222, SLC2A9, SST, ZNF610, UTS2B, DHX33, ETFA, MAOB, GALNT13, L2HGDH, SNAP91, HMGN4, MSL3B, TRPC4, LMBRD1,
TAF12, CLPSL2, ATP6V1C1, RAB14, CYB5B, STAT4, DSCR8, PDZD11, CAPN14, USHBP1, ZFPM2, FAM149A, TERF2IP, LSM11, LOC100130691, LGMN, BOD1L2, ZNF326, NUDT9, SYN2, DEPP1, C2orf15, MREG, KCTD3, MTFR1L,
ITGB3, NSG2, SMURF1, PIGS, KCNK13, LOC344382, RIC8B, SERBP1, KRT13, HSD11B1L, PTPN7, POU2AF3, XKR9, RAB5IF, GUSBP5, KCNA4, NPPC, RGS2, GBA1LP, FIS1, MIOS, HPCA, EMC3, PAIP1, UTY,
LAMA2, FAM185A, HS3ST2, IL20RB, BTNL8, SEPTIN7P9, DNAJB13, LDAF1, GABRA6, IL4R, ARHGEF9, GARS1, ARMC9, NDUFA5, KCNF1, LACTB, FAM74A4, TTL, PSMD7, LRRC4C, HCP5B, HIVEP2, CHIC2, FBXO45, ABRAXAS2,
DUOXA2, CLK2, ABTB3, ZNF804B, NTS, HLA-DRB4, PECR, TMEM17, IGFBP1, DEMA1, MRPS6, ODAD4, ACTR10, EBP, RYR3, AKAP12, PHKB, GOLT1B, GLS, CDC50A, SNX14, EOGT, WASF3, ABCC3, FAM171B,
ABHD10, MRPL37, RAB11FIP4, CLPTM1L, CD72, SLC22A4, ADTRP, SH2D4B, NDUFB9, CD63, TRMT9B, AGAP9, FBXO22, BEX4, SLC25A46, PNMA8A, GSTM3, ZNRF2P1, ARPC1A, CHORDC1, DENND5A, DHX57, NCOA7, LAMTOR5, NUPR2,
OIT3, TRPM3, SMIM43, MORF4L1, ZNF621, MTX3, ARHGEF33, ZNHIT3, ERI1, LAMTOR3, TMEFF1, FAF1, TRMT11, SH3GL3, APOLD1, NDUFAF5, EIF3M, NDEL1, TRMT6, KCNJ5-AS1, CLIC3, FAP, TSPYL4, ANKEF1, ALOX5,
SEC23A, PRPS1L1, DYNLRB2, ZMYND8, LRP11, CD163L1, TSNAX, PINK1, SEPHS1P1, SAMD9, HNRNPA2B1, GABRA1, OPCML, SF3B2, WDR83, TCEAL2, LIMK2, STX16, AKIRIN1, XIAP, LOC441268, ASTN2, DIPK1A, THEMIS2, EFCAB7,
SUMO1, CACNB1, OR2AG1, ZNF534, PCMT1, MIR646HG, AGTPBP1, ATXN7L3, ATP5MG, GUCA1A, FOSL2, ANKRD20A9P, APTX, TMEM82, TBC1D9B, LDHA, GARNL3, ZNG1A, ZRANB3, DNAJC24, ATP5PD, WNT4, RRN3P1, LOC401913, GPR155,
VENTXP1, EPCAM, FOCAD, VPS13A, SLIT1, HLA-DRB5, SLC5A7, CCDC186, ATP6V1F, FBXW10, AICDA, RHOT1, ISOC1, TAF1D, SERPINB2, CUL3, SCCPDH, EFCAB6, MPHOSPH6, TESPA1, GPN3, SNHG17, CXADR, UBE2N, FAR1,
CAV2, APMAP, STRN, LOC644135, BTAF1, PRDX5, ACAN, SERINC3, LOC728100, LOC100132240, PCSK5, KATNBL1, ZCWPW2, CFAP91, LOC100289361, NGFR, SPIDR, GLMN, FRRS1L, GNMT, IL13, DDN, EFCAB5, RIPOR1, TAC1,
ATP2B1, SVOP, LGALS8-AS1, PICALM, C8orf48, TMED2, RFK, CYP46A1, DOLK, ANO1, GPAT4, FGF7P3, TMEM9B, ARSB, RNF112, CPT1C, SNCA, TVP23C, TRAM1L1, ERLEC1P1, ZNF740, LNX1, OR8U3, ALG1L1P, PROK2,
RASGEF1A, OR2T33, ZCCHC2, GALNTL5, GGH, OGFR, METTL6, UPRT, VCPKMT, GBF1, TFDP1, ST6GALNAC5, SCP2, PSMB7, USP14, SLC17A7, INPP4A, RNF212, ATP5IF1, SKP1, DCAF6, YEATS4, STXBP5L, AP1S3, NPR3,
TCP11, SMPDL3B, DNAJB9, SLC25A33, CDC37L1, HOXD12, LOC100049716, STUM, SLC4A10, DNAJB4, PRUNE2, RDH11, SYTL2, TDRP, ACBD6, KLB, MRFAP1L1, SMG1P2, BIVM, HPS4, CLEC4G, ACAT1, SUMO1P1, GPD1L, VCX2,
PANX1, EPS15, WDR11, MAL2, DHRS9, ANK3, TTPAL, ERI2, NEBL, ZNF106, CLHC1, VTI1B, SERPINB4, SPACA5, ODAM, SERAC1, ZNF497, C1QTNF3, NNT, ACOT12, NDUFA10, ST6GALNAC6, MEGF11, OVGP1, PSMC6,
SYT6, F7, LOC494141, FOXD2-AS1, FKBP5, AK5, ELOVL4, IQCF3, KIF9, COL6A5, CDKL4, TMEM145, PGAM1P5, TBK1, TIMMDC1, SELENOI, VCX, ZNF225, MIGA1, PRMT2, NAP1L2, SDHB, GFPT1, CHRM5, LOC389831,
TLN2, UQCC4, PLGRKT, HDIP1, TCTA, AIG1, GDF3, MAPKAPK5-AS1, CLEC4A, CDKL1, TRNT1, MALSU1, PPFIA4, PNLDC1, MRPL49, SMYD3, FAM153A, TMCC3, TBC1D25, RNF170, DSTNP3, IKZF5, PDE6D, ATF4, FAM171A1,
TENM3, LNX2, PRKAR1A, LOC145783, NAV3, CIDEA, SCAMP1-AS1, UTP3, VEGFD, DCTN1-AS1, MAPK14, CISD2, RHOH, PRICKLE2, QPCT, HSPD1, LOC729317, NEURL1B, NAP1L6P, ENSA, ZFAND4, ITGA3, LTAP1, TTF1, NPFFR2,
CD27, ANKS1B, KIF21A, FUT4, ANAPC7, AOC2, ZNF713, TUBGCP3, PPP3CA, SNX24, SEMA5A, FRAS1, FEM1A, DNASE1L2, USP8, LRRC56, KCNJ12, METTL15, FKBP1B, SLC25A19, TUSC1, CYP4A11, ROPN1L, CRACR2B, KIAA1671,
LOC643997, PHTF2, IQSEC3P3, LINC-PINT, ARMCX3, B3GNT2, FHAD1, HPS3, CEP15, CCDC43, JAKMIP3, MYH13, EPB41L3, RALGAPB, SLC13A5, SLC27A2, MKRN1, BTBD8, KBTBD12, AUH, FEZF2, FGF7P6, LRPAP1, CDNF, LOC100294033,
CAPSL, HCAR3, CDH18, HOXB5, PGAP6, RREB1, ESYT3, EIF2B3, PMS2P10, MGST1, NDUFS6, TMEM70, RFPL1S, ICE1, ZMYM4, MRPL1, TIMM23, NAMPT, MYF6, TRAF3IP3, SPTBN4, HAS1, LOC100134173, GUCA1B, PM20D2,
PTGER4, DYNC1LI1, MCF2L-AS1, SUSD5, UBL3, ABCA17P, ERICH6, TEX35, LOC100133299, CLTA, CDH1, PNMA6A, ETV1, CMPK1, ZNF662, UBE3A, ATP6V1G2, CYRIA, EGLN1, LRP1B, NEDD8, GLRA2, HSD17B12, AP1AR, MORN2,
GABRD, PWAR5, LYPD8, NCAPG2, ZNF233, SGIP1, ZNF792, ITGAV, EPHA10, CLTC, SLC2A3P1, GALNT11, MCHR1, MAP3K4, ZNF829, SDHC, GRTP1, NAGS, XPO7, GRIPAP1, CLEC9A, DDX10, RNPS1P1, OSCP1, ARHGAP26,
KIFAP3, SIK1, TRAPPC9, SMPD2, AMACR, NAP1L5, KHDC3L, GOLGA2P10, KARS1, STX1B, ZNF507, KLHL32, MYOM2, SIAE, ZNF672, UBE2Q2, FRMPD3, CCPG1, KIT, ARIH2, GRIA2, PTS, MAPK13, PPP1R1A, C20orf202,
TMEM167A, ACTR3BP2, PDCD2L, MINPP1, LIG4, LCN9, FAM114A2, CXADRP3, ZNF503-AS1, CEP128, THOC7, RBBP5, TMEM14B, YIPF4, C9orf40, NT5DC3, UGCG, MATN2, LINC00839, PRM3, CPOX, TEX12, TADA1, C2orf80, PPP2R2A,
MTMR3, CD200, SPINT2, PRIMA1, CCDC42, RPS6KA6, NPHS1, ATP8A2, PGBD1, S100A10, VPS53, MLIP, CRACDL, RPRD1A, VDAC1, CCZ1B, ENPP5, RSAD2, ANKRD23, GRIN3A

Low expression (130):
GGT1 LOC389332 LOC388248 HSPA6 CR1 FLJ34521 CLPS TNKS SLC27A1 CXCL1 TPT1-AS1 ARHGAP4 OR52R1 VWA7 RAB20 CHRNA10 COX6A2 SYDE1 ZNF646 OPRD1 CASP2 DPH3P1 SPATA12 RNPEPL1 BEST4
CEP192 CYP11B1 C19orf67 ITGB7 WDR36 FBRS OR3A3 SPN ADAMTS7 TUT1 PRAM1 BAHCC1 PITX2 PRR35 HAP1 IGFL3 TPSAB1 KRTAP9-4 SCGB2A2 PCGF2 MAPK7 PLA2G2C LOC390760 C2orf68 ESM1
KIAA1958 ZSWIM5 RALBP1 RPS4Y2 LGALS9C FAM120C TNFSF13 NOXRED1 LOC401480 LRIT2 B3GAT1-DT DUSP1 GGTLC2 C22orf31 CYP7A1 FAM25C TCL6 VWA3A ZNF669 ATXN7L2 TTLL3 PLAC4 PRSS21 MBD3L3 ZNF296
SPRR1A ZNF280B AKT1S1 ZNF446 TCF7 LYLDT1 SLC34A1 KLHL25 CELA2B IGSF9 EIF5AL1 TNPO2 TTC24 OR8B8 KCNH6 MAP3K11 RASSF2 CXCR1 KRTAP2-1 SLC16A4 MAN1A1 OR5M9 PLAC8L1 LCE4A LRRC10
GPR31 PRSS8 KLK8 EGR3 TTTY13 BSND SPPL2B MUC3A KLF1 OR14I1 HTR6 DHH ZNF224 TMEM174 RAVER1 TFF1 TOMM20L WDTC1 ABL1 C8orf74 GPR15 C4BPA TEAD3 OR10A2 SLC49A3
INO80B KISS1 CTRC KLHDC10 OR1D2
